Organism: Homo sapiens
Source: Harmonizome dataset Kinase Library Serine Threonine Kinome Atlas
Set type: kinase
Association: substrate-kinase associations from high-thorughput phosphoproteomics data
Measurement: protein phosphorylation by PSPA

Genes (100):
EIF4G3, RBPJ, TRIM33, NPM3, RPL22L1, EIF2B5, CLNS1A, NUCLEOLIN, MIER1, GIGYF2, MLPH, ZEB2, G3BP2, PJA2, EIF4G2, STK4, SENP6, DNTTIP2, MFAP1, EIF5B, TUBB3, TUBB1, HP1BP3, TAOK3, DIS3L2,
NPHP1, WBP11, BRMS1, LTV1, PRPF38A, SMTNL2, PAPOLA, GTF2I, CREBBP, BZW2, ZCRB1, TRIP12, MON1A, IRAG1, WASHC2C, WASHC2A, CLGN, SMARCA2, SMARCA4, ARHGAP9, POLR2M, ANKHD1, CCDC97, ARID4A, NOM1,
TCOF1, PRDM4, XPC, NOP2, NEK3, LIG1, PRPF3, USO1, NRBP2, NOP56, USP39, CERS2, MYBBP1A, GCOM1, BCLAF1, PCNP, MGA, TSR1, SLC4A2, ZEB1, PCM1, PDAP1, TYSND1, NIPBL, QSER1,
TMX1, CBL, NEMF, EIF1AD, CHD8, RRP1B, BRF1, U2SURP, GTPBP1, NOA1, MTRES1, HIRIP3, HRC, NOLC1, LAT2, SZT2, DNAJB2, UBR5, CCNH, CAST, TTF1, SETD1B, BOD1L1, EEF1B2, CTDP1

Set: ACVR2A
activin A receptor, type IIA. This gene encodes a receptor that mediates the functions of activins, which are members of the transforming growth factor-beta (TGF-beta) superfamily involved in diverse biological processes. The encoded protein is a transmembrane serine-threonine kinase receptor which mediates signaling by forming heterodimeric complexes with various combinations of type I and type II receptors and ligands in a cell-specific manner. The encoded type II receptor is primarily involved in ligand-binding and includes an extracellular ligand-binding domain, a transmembrane domain and a cytoplasmic serine-threonine kinase domain. This gene may be associated with susceptibility to preeclampsia, a pregnancy-related disease which can result in maternal and fetal morbidity and mortality. Alternative splicing results in multiple transcript variants of this gene. [provided by RefSeq, Jun 2013] (NCBI Entrez Gene Database, 92)
